Organism: Homo sapiens
Source: Enrichr library UK Biobank GWAS v1
Set type: genes mapped to variants associated with a trait
Resource: https://www.ukbiobank.ac.uk/tag/gwas/

Genes (50):
ACSF3, ADGRD2, ANKRD11, BACH2, BCAS4, BNC2, CBFA2T2, CDK5RAP1, CDKN2B, CLPTM1L, CNBD2, CPVL, CUX1, CYRIA, EXOC2, FLACC1, FOXP1, GATA3, GRM5, HLA-DQA1, HLA-DQB1, HLA-DRB1, JDP2, KLF14, KRT6A,
KRT6C, MMP24, NOX4, PHF20, PIGU, PRUNE1, RAI1, RALY, RCC2, RGS22, RHOU, RIPK4, SLC45A2, SNTA1, SPIRE2, TAGLN3, TERT, TGM3, THNSL2, TP53, TRAK2, TYR, ZBTB10, ZFHX4, ZNF276

Gene list: ICD10 other malignant neoplasms of skin C44
